regulation of protein activation cascade
Mus musculus, Gene Ontology annotations

Any process that modulates the frequency, rate or extent of protein activation cascade.

Identifier: GO:2000257
Synonyms: regulation of protein activation pathway; regulation of protein activitory cascade
Parent terms: is a regulation of protein maturation
Regulates: regulates protein activation cascade
Aspect: biological process
Evidence codes: IMP mutant phenotype

Genes annotated directly (1):
- Rasal2 (RAS protein activator like 2): involved in, IMP (has input Mapk1; has input Hras) PMID:31408278
